Organism: Caenorhabditis elegans
Source: Alliance of Genome Resources curated wild-type expression

Genes expressed here (3):
- egl-18 (Putative transcription factor egl-18): (Nematoda Life Stage, in situ reporter) PMID:11532911
- elt-6 (Transcription factor elt-6): (Nematoda Life Stage, in situ reporter) PMID:11532911
- hlh-2 (Helix-loop-helix protein hlh-2): (Nematoda Life Stage, immunohistochemistry) PMID:9187144

Structure: ABarpppp
embryonic cell
Identifier: WBbt:0006532
Parent terms: is a embryonic cell
